Compound: GW759710A
Species: Homo sapiens
Database: DSigDB
Evidence: kinase inhibitor profiling, GSK panel

Targets (1):
- AURKC (aurora kinase C): 14.8% of control activity at 1uM
